Organism: Homo sapiens
Source: Probes & Drugs

Targets (10):
- ADORA3 (adenosine A3 receptor): biochemical pActivity 5.64
- ADRB3 (adrenoceptor beta 3): biochemical pActivity 5.36
- AGTR1 (angiotensin II receptor type 1): biochemical pActivity 4.57
- CFTR (CF transmembrane conductance regulator): activator, positive modulator, potentiator; biochemical pActivity 8.52; cellular pActivity 7.31; drug target
- MC4R (melanocortin 4 receptor): biochemical pActivity 4.59
- PTGS2 (prostaglandin-endoperoxide synthase 2): biochemical pActivity 4.7
- REP: biochemical pActivity 5.18
- SLC6A2 (solute carrier family 6 member 2): biochemical pActivity 5.19
- SLC6A3 (solute carrier family 6 member 3): biochemical pActivity 4.95
- TBXA2R (thromboxane A2 receptor): biochemical pActivity 4.66

Compound: IVACAFTOR
